Organism: Mus musculus
Source: miEAA, miRWalk GO mature

microRNAs (18):
- mmu-let-7b-5p
- mmu-miR-124-3p
- mmu-miR-134-5p
- mmu-miR-136-5p
- mmu-miR-149-5p
- mmu-miR-15a-5p
- mmu-miR-181a-5p
- mmu-miR-190a-5p
- mmu-miR-19b-3p
- mmu-miR-24-3p
- mmu-miR-26a-5p
- mmu-miR-30e-5p
- mmu-miR-324-3p
- mmu-miR-34b-5p
- mmu-miR-425-5p
- mmu-miR-451a
- mmu-miR-541-5p
- mmu-miR-9-5p

microRNA set: GO0019001 guanyl nucleotide binding
